Organism: Mus musculus
Source: Gene Ontology annotations
Aspect: biological process
Evidence codes: IDA direct assay; IEA electronic annotation; IMP mutant phenotype; ISO sequence orthology

Genes annotated directly (8):
- Cbln1 (cerebellin 1 precursor protein): involved in, IEA; ISO
- Cbln2 (cerebellin 2 precursor protein): involved in, IDA PMID:34135511; IEA; ISO
- Efnb3 (ephrin B3): involved in, IDA (occurs in hippocampal mossy fiber to CA3 synapse) PMID:16571754; IDA (occurs in glutamatergic synapse; occurs in hippocampal formation) PMID:16571754; IMP (occurs in hippocampal mossy fiber to CA3 synapse) PMID:16571754; IMP (occurs in glutamatergic synapse; occurs in hippocampal formation) PMID:16571754
- Grid1 (glutamate receptor, ionotropic, delta 1): involved in, IDA PMID:34135511; IEA; ISO
- Grid2 (glutamate receptor, ionotropic, delta 2): involved in, ISO
- Nptn (neuroplastin): involved in, ISO
- Nrxn1 (neurexin I): involved in, IDA PMID:34135511; ISO
- Nrxn3 (neurexin III): involved in, IDA PMID:34135511; ISO

GO term: trans-synaptic signaling by trans-synaptic complex, modulating synaptic transmission
Cell-cell signaling between presynapse and postsynapse, mediated by transynaptic protein complexes, that modulates the synaptic transmission properties of the synapse.
Identifier: GO:0099557
Parent terms: is a trans-synaptic signaling by trans-synaptic complex; is a trans-synaptic signaling, modulating synaptic transmission
